# regulation of brood size

Organism: Gallus gallus
Source: Gene Ontology annotations
Aspect: biological process
Evidence codes: IEA electronic annotation

Any process that modulates brood size. Brood size is the number of progeny that survive embryogenesis and are cared for at one time.

Genes annotated directly (1):
- SH3PXD2B (SH3 and PX domains 2B): involved in, IEA

Identifier: GO:0060378
Parent terms: is a multi-multicellular organism process; is a multicellular organismal reproductive process; is a biological regulation
